thyroid gland isthmus
Mus musculus, Alliance of Genome Resources curated wild-type expression

Identifier: EMAPA:18195
Parent terms: part of thyroid gland
Aspect: anatomical structure

Genes expressed here (2):
- Sall1 (spalt like transcription factor 1): (TS23, RNA in situ) PMID:21267068
- Pax8 (paired box 8): (TS24, RNA in situ) PMID:1723950
